# ZSCAN29 (zinc finger and SCAN domain containing 29)

Organism: Homo sapiens
Source: ChEA3 tissue library, prostate
Content: genes co-expressed with the factor in samples of this tissue

Co-expressed genes (300):
LIN52, MLH3, SCO1, SIN3A, CDK12, SPPL2A, UBR1, GDF11, TTC39C, PTPN11, NCBP3, TENT4B, KCNRG, ZNF609, RFX7, ZNF766, HSD17B1, CHD8, AC141586.5, BAG5, DENND5B, DDX52, COG8, MAPDA, ERCC4,
MED1, C11orf65, UTP14C, BAZ1B, ESCO1, APOOL, VTI1A, ZNF567, U47924.6, BAZ1A, ZNF641, ZNF106, ARHGAP19-SLIT1, MTPAP, NAA15, NUFIP2, DNAAF8, ZNF570, ZC2HC1C, SCAF11, TOR1AIP2, GOLGA6L9, CEP152, C22orf46P, CEP295,
RP11-315D16.2, MGA, PPCDC, ZNF829, KICS2, ETFBKMT, C5orf63, SMYD4, BCLAF1, SPRYD4, SNRNP48, TRPM7, ARID3A, GOLGA6L5P, CTC-479C5.12, MESD, MMP24, PDP2, ARID2, DIS3L, DCUN1D3, ZNF791, L2HGDH, NEK5, BRD7,
ZNF286A, TADA2A, RUNDC1, QRSL1, RRP8, SMC3, KRIT1, PURA, ZNF599, TOGARAM1, FAAP24, DPP8, MCPH1, SLC17A8, BRICD5, SLC5A2, CTC-454I21.3, ZNF526, KDM5A, ICE2, CPSF2, FAM124A, GGTA2P, FAM221B, ARHGAP5,
THOC2, DNAJC17, CUL5, POLR1G, DGCR6, SPDYE7P, ARFGEF1, POU6F2, AC111200.2, STX1B, CRK, SLC12A6, TYRO3, RNF111, B3GNT4, TEX22, RIF1, GATC, GAPVD1, FAM180B, IDE, FMO9P, RALGAPA1, GPATCH1, LRRC37A9P,
ZNF260, SLC7A6, ZNF396, ZNF268, DCTN5, ZNF714, SUN3, DSTYK, CCL15, RP11-734E19.1, KBTBD6, SOCS7, ST13P2, SBNO1, RP11-12A20.7, XPNPEP3, FRG1EP, SRPK2P1, RPL23AP38, DEGS2, JARID2, PPP2R1B, NPM1P4, ZNF689, LRRFIP1P1,
ZNF70, TMOD3, RPF2, RP11-24B13.2, STAG3L2, RPL21P122, RP11-48B14.1, LL0XNC01-131B10.2, MGC2752, SCAI, RP11-480O10.2, MTCO1P25, NKAPD1, OR8B6P, SMCR8, AL354828.1, RP11-390M11.1, ZNF236, LTB4R2, HMGN1P38, LRP6, PPP4R3A, WNT3, SP4, ZNF221,
RPL12P12, GCC1, FAM186B, ZNF507, ZNF273, PDCD6IPP2, AQR, RP11-345J4.5, ERBIN, COA8, RPL23AP57, CENATAC, TMED8, HECTD1, KCTD19, ST13P15, KIAA1958, TTC36, TASOR2, SENP5, NAA16, PTGDR2, RMND5B, RP11-130L8.3, FRG1FP,
ARHGEF39, QTGAL, YWHAEP1, ZNF557, SPG11, NBR2, CADM1, CDADC1, FOXP3, AC008686.1, LRRC57, TBCAP3, FAM161A, BCL7A, HMGB1P5, PPP1R27, NF1, SPDYE3, ZBTB25, RP11-561B11.2, CTD-2026D20.3, ZFPM1, AKAP11, RPL12P42, RNFT2,
SH2D7, HOATZ, CCDC74BP1, EEA1, PAICSP1, TRIP11, IFT81, RP11-64B16.2, CRLF2, P2RY11, SSH2, PHKG1, BRAP, GINS2, RP11-356M20.2, GTF2H3, PBRM1, MTND4P30, RP1-296G17.3, ABC13-47488600E17.1, KRTAP5-4, LYRM7, KLLN, RP11-10G12.2, ZFP82,
RP5-928E24.4, PRR19, ZNFX1, RPS11P6, CSTL1, SLC2A11, CHST5, LRTOMT, PRKXP1, ANAPC7, UEVLD, TRUB2, CSRP3, DPP6, SHC1P2, ZNF674, PRMT2IP, KRABD2, ARHGEF12, PSPN, ZNF788P, PIGM, PALS1, RP4-785G19.2, RPL5P9,
GS1-309P15.4, RP11-983G14.3, RPGRIP1L, AL928654.7, PLEKHA3, IREB2, REEP3, HMGB1P1, NOP9, DYNC2H1, RP11-290O12.1, WDR55, CENPK, HOXC9, TOX4, RP11-804M7.1, HERC2P5, RPS8P10, MYEF2, NQO2, ATAD5, CTDSPL2, ZBED6, DBIL5P, ENOX2
